Asphyxia Neonatorum
Homo sapiens, DisGeNET, all sources

UMLS: C0004045
Class: Disease or Syndrome

Score 0.3 or more (6):
CAT, PSEN1, PSEN2, PTGS2, SOD1, SOD2

Score 0.1 to 0.3 (17):
- ERCC2 (ERCC excision repair 2, TFIIH core complex helicase subunit)
- ERCC3 (ERCC excision repair 3, TFIIH core complex helicase subunit)
- PDIA3 (protein disulfide isomerase family A member 3)
- MAP2 (microtubule associated protein 2)
- XRCC1 (X-ray repair cross complementing 1)
- HTRA2 (HtrA serine peptidase 2)
- BIN1 (bridging integrator 1)
- BRAF (B-Raf proto-oncogene, serine/threonine kinase)
- COL1A1 (collagen type I alpha 1 chain)
- DNM2 (dynamin 2)
- FBN1 (fibrillin 1)
- MYF6 (myogenic factor 6)
- RYR1 (ryanodine receptor 1)
- CDK13 (cyclin dependent kinase 13)
- SHPK (sedoheptulokinase)
- MTMR14 (myotubularin related protein 14)
- RNF168 (ring finger protein 168)

Score below 0.1, mostly text-mined (22):
- AVP (arginine vasopressin)
- EPO (erythropoietin)
- KDR (kinase insert domain receptor)
- VEGFA (vascular endothelial growth factor A)
- ADM (adrenomedullin)
- APC (APC regulator of Wnt signaling pathway)
- B2M (beta-2-microglobulin)
- RUNX3 (RUNX family transcription factor 3)
- ENO2 (enolase 2)
- FGF2 (fibroblast growth factor 2)
- FLT1 (fms related receptor tyrosine kinase 1)
- GFAP (glial fibrillary acidic protein)
- IGF2 (insulin like growth factor 2)
- IL6 (interleukin 6)
- KISS1 (KiSS-1 metastasis suppressor)
- LCN2 (lipocalin 2)
- NEFL (neurofilament light chain)
- SLC6A3 (solute carrier family 6 member 3)
- CDKL5 (cyclin dependent kinase like 5)
- TH (tyrosine hydroxylase)
- UCHL1 (ubiquitin C-terminal hydrolase L1)
- POLR1C (RNA polymerase I and III subunit C)
